SIN3A (SIN3 transcription regulator family member A) (part 5 of 8)
Homo sapiens, GTRD 20.06

Method: at least one ChIP-seq meta-cluster of the factor in the promoter, -1000 to +100 bp from the transcription start site

Bound genes, continued:
CCRL2, AL365436.2, LINC01629, NLRC5, MAPK3, BTAF1, ZNF781, RCC1, EDC3, WT1, C5orf22, AL136309.4, RPS6, DICER1-AS1, PDSS2, FGFRL1, IL12B, AC006296.2, PLSCR1, INHBA, MOSPD1, ENSG00000225173, BRWD1, AC005753.1, ANKDD1A,
JAKMIP1, DNM1, MFSD2B, VSIG10, AL365295.1, HCST, EVC, GTF2H5, KNOP1, LINC02901, ANO2, ARCN1, PHF19, COL1A2, PKP2, SIRT4, ARHGAP42-AS1, ENSG00000232855, ECH1, MKRN1, TMA16, HAUS1, INAFM2, PNMT, TGFBR3,
TSG101, BEX3, ENSG00000248916, LPCAT3, IDH3A, SPMAP2L, CCM2, RND1, PKD1-AS1, ENSG00000254489, RNU6-403P, ENSG00000279708, TMIGD1, VWA8-AS1, ENSG00000262001, HDAC4-AS1, ENSG00000248349, H3C11, LRRC2, PRPSAP1, ATOH8, ATP10B, ENSG00000250771, ENSG00000259404, TRPM3,
ENSG00000213160, LOC124900339, GMFG, ENSG00000260498, ERP29, NDUFV2-AS1, LOC403312, KLRC2, ENSG00000214646, SNORA61, LANCL1, ZWILCH, TMBIM1, KMO, TGFBR3L, SLCO1A2, CLCN6, RABAC1, ABCD1, AC020663.3, MTMR1, ENSG00000231071, KRT8P17, POLD1, SLCO5A1,
UBE2Q2P13, CEP20, PSMD6, LINC01549, BLVRB, LRBA, ENSG00000245768, RPLP0P2, LINC00602, ACAD11, EXOG, UNC13D, LINC01783, IDH3G, SIPA1L1-AS1, PELP1-DT, INO80C, SCG5, NINJ2-AS1, BCL7B, MASCRNA, ENSG00000259786, LINC02202, RPL3P8, ENSG00000258404,
LINC03011, FKBP1A, FER1L6-AS1, LMF1, NDC80, FKBP2, ECM1, ZBTB43, ZNF556, G3BP2, ZNF583, MYO5A, HYLS1, DOC2A, AC015819.2, AP5M1, GBA1, ZNF212, CHSY3, NAXE, KANK1, HSPE1-MOB4, SNORD13, GARNL3, NAGA,
SNHG25, FAM193B, LINC02325, AC106028.2, ADCK2, BMPR1A, EPHB2, ZFP28, C4orf51, TMEM238, PALS1, RACK1, AL513412.1, AC090260.1, ZBTB39, RABL3, IL13RA1, ATP1B1, ENSG00000253477, ANAPC1, BDKRB1, NUMA1, SYNJ1, SNORA3B, AC020922.4,
THAP1, AL158151.3, ITGA5, INTS6L, SEC13, ITGAV, TCF7L2, ROPN1L, C1RL-AS1, RN7SL832P, KCNN4, CTR9, KIF16B, LOC105370777, OXNAD1, PCDH1, SPTLC2, MLXIP, TACC2, ZFHX3-AS1, TM4SF5, IRF3, DTL, NRP1, AC243585.2,
AL359258.2, ENSG00000226853, CABP1-DT, ARFGEF2, EIF2B4, MANF, AC020900.1, AC080188.1, PLAC1, CYP51A1, SLC24A5, CASP10, ZNF225-AS1, GLMP, PYCR3, WNK2, SUCLA2, C2CD3, PNLIPRP1, SLC17A9, OSR1, ENSG00000283156, ENSG00000183308, SMAD2, CEBPZ,
AC068205.2, AP001107.2, YJU2B, NLRP3, CCDC159, PHLDA3, LSG1, PIK3C2B, KLF2-DT, LRRC43, ENSG00000259242, TLCD4-RWDD3, ENSG00000228144, MGAT4B, AC145207.2, SULF1, PTTG1IP, SPSB4, PDE1A, ZNF480, RN7SKP11, ZFP1, AC008686.1, AC023790.2, ENTREP2,
SEZ6L, ENSG00000253853, S100A14, AC026471.1, OXA1L-DT, SCAT8, TBC1D22B, TRMT61A, CHKB, AL049569.1, CD109-AS1, CLRN3, NUDCD2, PICART1, AC100835.1, ANKRD22, ENSG00000186369, SLC12A9-AS1, ARHGAP27, CLDN12, ENSG00000233979, TIA1, MYCNOS, ENSG00000280302, TMEM117,
MT1F, SCCPDH, AJ003147.1, KRT87P, ENSG00000226054, APRT, AHR, AC008406.3, LINC01322, MIR4259, NBPF15, PRSS22, ENSG00000269139, AL590133.1, CARMIL2, AL008638.4, LOC101927702, BAIAP2-DT, CDH24, AC004494.1, ENSG00000235237, ENSG00000270623, RBM6, HNF1A, ATP10A,
DVL3, FABP5P3, AC008993.3, USP4, ENSG00000214796, LOC93463, MIR374B, CACNG2, LOC105376805, MSRA, CA10, PLPP2, CPAMD8, NRARP, ATP5MJ, MSRB3, SLC25A5, SLC71A2, FGF22, GAS5, ENSG00000272192, KCND1, ZKSCAN2-DT, ATP6V0A1, LOC283038,
SLCO5A1-AS1, TRIM59-IFT80, ENSG00000272645, MIR1245B, ENSG00000237663, LOC124904972, ANKRD53, ENSG00000225205, YY1AP1, CRB3, AL139237.1, RN7SL382P, SNRPD1, BRAF, LOC124903567, KPNA4, AC079313.2, DOCK6, ZNF45, SESN2, ENSG00000255234, ENSG00000255916, LOC124909376, RAE1, ENSG00000228432,
RORA-AS1, ZNF555, PPP2R2A, ELAC2, TLR2, SMCO2, HS3ST4, ENSG00000273249, NUDT19, PYGL, AF111167.1, USP47, NFKB1, ENSG00000258658, RPL7AP10, ENSG00000280089, FMR1, ATP2B4, STARD8, RNU6-1008P, AMDHD1, DNPEP, ENSG00000256745, SCN3B, DNAH10,
GKAP1, ENSG00000235121, CYP2E1, ENSG00000274874, GRK6, HCP5, SMARCA5, HERC6, MEI1, ENSG00000213236, TRAPPC2B, NSUN4, GPRIN1, RNA5SP490, IRF5, RDH11, PNPLA3, WDR83, CAMTA2, ENSG00000279362, LINC00528, PARK7, TMED2, SPECC1-DT, EMID1,
RTL8B, CEP104, MIR4435-2HG, NID2, SAMD8, TRO, MIR762, MIR4251, EPB41L3, UTP14A, ENSG00000274798, TOB1, TLCD2, PTTG1, AC007731.3, LOC124903956, DNAAF2, ENSG00000281162, ARHGAP18, TNFSF13B, TEX10, ENSG00000248645, GALNT1, ZNF511, KAT8,
EMC7, LOC124907748, MED26, VPS18, ENSG00000266978, ZNF75A, DENND2D, MUS81, LOC100422013, AC106795.3, SNN, PGRMC1, LOC105370969, RNF122, TMEM168, CR1L, ADAM23, PICALM, LEKR1, EEF1A2, DTX3L, LOC124903031, ROR1, DHX36, CCDC93,
ENSG00000272162, DNAAF5, ATP6AP1, ADAMTS9-AS2, WASL, SRD5A1, RNU6-366P, CORO1C, GSPT1, LINC02509, MIR1295B, IGFBP1, PPP2R3C, DDX31, COQ2, TAX1BP3, LOC102723324, BCL2A1, LMLN, RAB33A, CUTALP, MIA2, DGAT2, TIGD5, TTBK1,
AC116025.2, MIR367, ENSG00000174715, ENSG00000266527, ENSG00000258568, SIN3A, LRRC20, ENSG00000273015, SPATC1L, PROZ, TNIP2, LEO1, SNORA7A, RPSAP29, CYLD-AS1, ENSG00000267059, SNX2, RNU2-18P, GFM2, CCDC85C, ENSG00000265574, SOX21, TNFSF9, MRPL42, DLX6,
GSDMA, FAM218A, ENSG00000214593, ENSG00000239332, CINP, KLHL24, PIKFYVE, GBP2, ENSG00000217862, DYDC2, SNORD56, SLC25A14, ADAMTS10, ZNF169, DDX10, ENSG00000273297, AC118755.2, AL353771.1, HBG2, VANGL2, ZNF407, MIR3195, ENSG00000223635, TMEM109-DT, HSPA2,
HPX, MIR8485, SRRM4, SMARCA1, LINC02731, ENSG00000245526, UQCR10, AMPH, DPP8, BMS1, CD93, CCDC167, HDGFL2, AL645941.1, ENSG00000258964, ID3, MIPEPP3, ZNF585A, GOLT1A, ARMCX4, ZKSCAN4, FARP1, AKAP1, LINC01818, ENSG00000255377,
ENSG00000228982, AC068790.6, H1-9P, CTDP1-DT, PIK3CA-DT, SERPINA10, ASL, KARS1, GAS2, ANKRD1, CEP135, FAM234A, CDK7, EGR4, RCN1, PDK4, AC124067.1, SLC35C1, POLR2B, ENSG00000223546, AL162412.1, MRPL38, BDNF, NEK10, IGHVII-30-1,
ZBED8L, PLA2G4B, ENSG00000237053, CDC20B, DNMT1, RAB33B, CCDC68, AC139530.3, AP002008.1, MATR3, NUDT17, PFKFB3-AS1, ZFYVE27, ABCC11, SPIN2B, FBXL5, LARP4, PCP4L1, PITPNM2, BICD1-AS1, GLRA3, FASTKD3, DYNLT2B, XIST, RPS6KA1,
H2AJ, ZNF280D, GLB1L3, CACNG6, ENSG00000239569, DORIP1, TP73, AC007637.1, SPINT2, OTX1, BCL9, AC008438.2, ZNF213-AS1, ANKRD9, TGOLN2, TYSND1, ST3GAL6, GADD45A, TRIM16L, CCDC6, MMP2, TNFRSF12A, CTDNEP1, KATNAL1, ENSG00000251635,
ENSG00000212978, KIN, GAS1, TBL1X, ENSG00000280561, PCYT2, SHROOM1, CCND2, ZNF16, LIN7B, ENSG00000230415, MIR4674, SKP1, SALL4, MIR4740, SNHG33, SLC48A1, DCAF1, CDKL1, PEPD, ENSG00000228750, PRR5, BLOC1S5, CYB5R3, ADISSP,
UBC, KLK4, ZNF625, ENSG00000214439, CLYBL, XKRX, RSU1, RPL23, NISCH, ENSG00000280054, NOXO1, PNP, GXYLT2, RNU6-842P, PACSIN1, ENSG00000279753, STARD4-AS1, RNA5SP489, SLAIN1, ENSG00000279125, CBX6, PPIF, FNDC11, DCHS1, NUTM1,
SIRT3, LUC7L, HPCAL4, FAH, TFF1, CT66, ENSG00000258952, NUDCD3, B2M, ENSG00000267395, ENSG00000228236, AC117394.2, NTM-AS2, ENSG00000272282, TGIF2-RAB5IF, SNRPGP19, PPARD, ENSG00000256725, RNU1-108P, HAX1, MIOS, TMPRSS12, CASP6, ESYT2, ELMO3,
ZHX3, B3GNT8, LINC00964, B3GNT3, HSF2, MRPL57, POLQ, ENSG00000279164, SLC4A8-AS1, TNC, WDR45, MFAP3, ERN2, SIKE1, AL589990.1, MOCS2, ENSG00000279631, DACT3-AS1, SLC2A12, ZNF558, ZNF860, PLAA, ATP8B1-AS1, PTEN, BLTP3B-DT,
MT1E, ICMT-DT, SEMA7A, KDELR1, ENSG00000230555, ENSG00000280367, ZNF324B, ANTKMT, AC126773.6, AC008764.6, ENSG00000258529, AC123595.2, TPST1, EIF5A2, ZNF692-DT, MXD1, AC114781.2, RNU6-196P, TBX6, KRT18P17, ENSG00000223473, TXNDC16, UBE2I, ENSG00000242675, CRIP2,
MS4A3, SCFD2, PAK4, ZBTB9, CHST7, SYT12, FRMD3, PMPCA, WDSUB1, BUB1, HBQ1, CELF3, IRF4, ENSG00000112541, AL162591.2, KPNB1-DT, RPS4XP18, C1QBP, SYNCRIP, ENSG00000235035, B3GALT2, MIR6737, ESCO2, APBB1, U62631.1,
ENSG00000262097, AC092143.2, NDUFAF5, PLOD3, CDC42EP3, POLR3H, TMEM123, ENSG00000229590, RNASEH2A, FAM171B, ENSG00000232412, LSR, ATP5F1B, TUSC3, LOC105376060, NEK9, PIGA, AC009118.2, PANK3, SEPTIN7P2, TNRC6C, UBN2, DRC3, FGFR3P2, EIF1AXP2,
ENSG00000269514, VWA1, ZSCAN5A, SRSF10, RNF10, TMEM127, MSH2, RAD54B, LINC02236, NLRP14, SLC41A1, PARGP1, FAM131B-AS2, XRN2, ACBD7, AC092807.3, CCL23, RUNX1T1, RPL3P6, CATSPER2P1, CISD1, MID1, CBX2, RNU5E-4P, LINC00967,
CLCNKB, TNFAIP2, CFAP91, UPF3A, LIN28B, MIR3665, PPP1R15A, SCRG1, KALRN, HGFAC, C22orf39, SERTAD3-AS1, HIST2H3PS2, SNORD33, AL590705.1, BNIP3P28, ENSG00000271874, HES7, CHRNA7, AC005342.2, AC010327.5, DNASE1L1, ERG, HARS2, C5AR2,
ENSG00000235424, DBF4B, ENSG00000243479, MIPOL1, FAM241B, KLHL20, SFI1, SH3TC1, CLOCK, AC005785.1, CCDC186, AC241644.2, EID3, CCNI2, RNU6-304P, MIR9-3HG, RNA5SP286, PEBP1, TEX30, SDAD1, ENSG00000265257, AK5, RMDN2, SNORD28, VCAN,
AC074212.1, AK3, ASPHD2, NFE2L3, FAHD1, SLC5A6, SLC19A4P, ENSG00000171570, CCDC63, MEGF10, RECK, HOOK2, ENSG00000215900, LRRC37A6P, AC104985.1, ENSG00000233974, NOPCHAP1, NKAPP1, ENSG00000283064, RASGEF1A, HSPA1L, SMAD9, HHAT, FGFR3, RNU6-1102P,
PSMD13, RNF135, NME6, LYPLAL1, IMMP2L, PRRC1, TLR6, SBDS, RNA5SP165, ENSG00000272410, RSF1, ENSG00000257129, ODAM, AL356441.1, ENSG00000226779, FAM216A, ARHGAP26, SLC7A8, ENSG00000255583, ENSG00000226314, ZNF419, LPGAT1, PANK1-AS1, AF213884.3, DOK1,
SACK1B, MIR532, NWD1, LOC124900372, ENSG00000277324, GTF2E2, INPP5A, B4GALT5, COX16, TPRKB, ENSG00000274949, SSR3, AP001189.5, CWF19L2, CIMIP5, AC105137.2, KCTD3, PIP4K2A, PRELID1, ENSG00000279409, CNOT1, ENSG00000248996, SH3BGRL2, KIAA0408, TESK1,
ENSG00000241473, SLC22A23, DAZAP1, SLC4A8, SNORD63, ENSG00000271727, AL117341.1, ENSG00000278592, ELOVL2-AS1, BARHL1, SLC22A15, CARD10, ENSG00000203709, HAUS3, SYNPR, DQX1, ENY2, RNU1-67P, ACTG1, SCN5A, SDF4, DLX1, BSCL2, ETF1, GFI1B,
ENSG00000215838, LRP11-AS1, CAMP, KCNJ5, HEATR6, ZKSCAN7, HMBS, SH3BGR, PRNP, PLEK2, ENSG00000266416, AC018521.3, FTX, RABEP2, ACOX3, MTBP, BICC1, ENSG00000228816, MIR409, AC108488.1, ATP13A3, CENPQ, ANKRD19P, AC091588.1, ENSG00000279865,
ENSG00000231643, CD40, RTCA, AF129408.1, NDNF, FIG4, LHX6, ANAPC13, POU2F1, USP30, ENSG00000259319, ENSG00000282988, ENSG00000248337, STK40, SPCS3, EIF2D, GORASP1, B3GNT4, EIF4E3, NECAP1, USP6NL, MIR942, RFXANK, ZNF805, RPL7L1,
OPTN, UQCC5, RNU6-316P, RNA5SP84, AC026202.2, ARHGAP22, DCAF11, CACNA1G, TFE3, PGLS-DT, SLC27A1, KRABD2, BIRC3, LINC01558, ENSG00000264458, CCDC144NL, ENSG00000224311, TRGV7, RRP8, ESD, TAF6L, AFG1L, SRGAP2, KIF21A, ZMYND8,
TEX13D, ELOA-AS1, ELOC, DDX11L10, SACK1H, AFDN, B4GALT1-AS1, L1TD1, ENSG00000233860, TTLL4, WDR38, OVOL1, HNRNPA3, ENSG00000241965, ENSG00000213735, ACP3, HINT1, SACK1D, SACK1G, NRDE2, AL512488.1, ENSG00000204685, ENSG00000277108, MED31, ENSG00000188185,
RPS6KA5, DBP, CNGB1, STARD13, GRIA2, SLC2A8, LIPH, HAPLN3, AVIL, SERPINE1, MEIG1, AMMECR1, SAXO1, AL445471.2, SPICE1, ZDHHC7, ENSG00000215840, SNHG32, TRAPPC9, TOR1A, ERH, EIF1AD, ST6GALNAC5, MOXD1, ENSG00000258776,
MUC12-AS1, GUCY1A2, ENSG00000225402, RNF217, OSR2, RPL36AP14, ENSG00000206417, RN7SKP226, IGFBP2, RBAK-RBAKDN, PIN1-DT, CSNK2B, SCAF11, TXNL1, PUSL1, LACTB2, STS, BCL6B, COQ4, ENSG00000227036, SEMA3F, CNIH4, PDGFC, CDC42BPG, TMPOP2,
LINC01347, ENSG00000231304, LPIN3, CDC42SE2, C1orf52, ENSG00000279699, VASH2, PAICS, SNORD46, ENSG00000230647, SCAP, ENSG00000264488, RNU6-90P, MIR548Q, ABCG2, LINC01858, RPL26L1, AC010082.1, ENSG00000278275, FAP, UCHL1-DT, HOXC9, KDM5B, GLOD4, ANKRD26,
AC108449.1, TM2D3, MUCL1, PHPT1, ENSG00000277732, ENSG00000249378, AL390254.1, MIR6811, RAD52, NKX6-1, LTO1, GBF1, HMGN1P5, ENSG00000159239, HYAL3, EN2-DT, IFT46, ARHGDIA, HERC1, SNHG31, SPIRE2, PCSK2, GAA, ST7L, CCZ1,
CPEB3, ENSG00000198106, ENSG00000233018, ENSG00000228323, MDFIC, ARAF, NPAT, ETV4, DDX47, TMT1A, PSMB5, AL583722.4, ENSG00000235912, ENSG00000247199, ENSG00000249572, COQ3, VRTN, ENSG00000251279, ENSG00000267676, AL161756.1, PEX10, CA9, ENSG00000234685, RBP5, LDB1,
RPL36P8, ROCK2, AL139384.2, LINC03062, TRD-AS1, USP7, ENSG00000265008, MIR4664, CIRBP, DMTF1, NT5C3A, RNA5SP243, SNHG10, AL135960.1, ENSG00000259164, LINC03052, TFPI, MTHFD2L, SEC61G, ENSG00000228252, CRMP1, RFC5, HSD17B14, CEP126, OSCP1,
ENSG00000248652, LINC02611, PFKL, DPYD, MIR548AU, RNU6-1130P, DMRTA1, ENSG00000218596, YBX3, PLEKHF2, TMEM263, ENSG00000253242, TECPR2, ASS1, HDGF, AL450468.2, ENSG00000233190, MAMDC2-AS1, FAM78B, SLC13A5, FLNA, MIR6863, SNHG12, POLR1F, CDC42EP4,
LOC124902629, GDNF, CPTP, AL109930.1, HIVEP1, RNU6-559P, ENSG00000233108, GRK4, SCN9A, RN7SL69P, SLC67A1, TTI1, ELOA, ECPAS, WDCP, ENSG00000262304, AC132872.2, FOXD4L4, NCBP1, LINC02343, ENSG00000279799, TAMM41, MARK2, SLC35F3, RASSF6,
ENSG00000267422, ZNF506, EHD3, MIR3680-2, LINC00620, ART3, SNORA60, ANKS1B, ENSG00000245059, JTB-DT, OCEL1, SURF1, ATP6V0B, LINC02453, DNAJC25, POLR3GL, AC242988.1, G6PD, AL160411.1, TSHR, SOD1, Metazoa_SRP, ENSG00000238287, CNDP1, MIR8086,
NNAT, PPIE, PAXBP1, ASNSD1, ENSG00000280139, CAP1P2, CCR5AS, ENSG00000261553, SQOR, PKNOX2-DT, MOV10, POFUT2, MRPL3, PRSS3, AC012307.1, RNA5SP447, NOLC1, LINC02863, NT5C, LOC100421347, ATP6V1G1, GPR137C, ENSG00000279154, ALOX15, SEC14L5,
BTF3P14, MACROH2A2, AC131212.1, TIAM1, POLR2E, TET3, SCP2, CDPF1, DHRS7, CLIP3, PLS3, DHRS4-AS1, PPP1R12C, FAM209A, FGD6, AC010761.2, ROMO1, PIP5K1C, DNAJC27, SOS2, TGS1, NUP62CL, FBLN7, FAM86GP, CCDC74BP1,
MIR4322, XYLT2, SFXN2, RPS10-NUDT3, PRICKLE1, CHUK, WDR5B-DT, ACAT1, ENSG00000215146, WASF3, RNU6-24P, PRP4K, MYLK2, ENSG00000268758, RPL15P16, TM2D2, HNRNPF, TFAM, U47924.2, TMEM183AP4, RAPGEFL1, DTD2, PDE6D, TSPAN10, ENSG00000253395,
SRPRA, PRPF18, TSLIG1, CHCHD10, ENSG00000273189, COL5A1, AC114488.3, PTGFR, PIK3R5-DT, ITGA3, ENSG00000228548, ENSG00000276386, ZBED6, AL358790.1, ENSG00000116957, AC023137.1, MIR6124, CPEB2-DT, FREM2, SEPTIN3, MT2A, BORCS8, ENSG00000248278, UQCC3, TSGA10,
SLC50A1, TOX, AP4E1, HSPH1, ENSG00000253390, FIBCD1, ENSG00000231770, ZC3H10, NCBP2AS2, BTD, ENSG00000259609, KIF1A, ST7-OT4, AGFG2, ABHD8, MEA1, STAU1, SAMD12, TPK1, YIPF4, FBXO2, ENSG00000267022, DCUN1D3, RNU1-29P, SRRM2-AS1,
TXNDC15, GPD1L, VCP, RPL10AP1, PCOLCE-AS1, SMIM35, LOC100507250, ALOXE3, H1-3, CCT2, ATG101, HBZP1, DTWD2, ING2, TTC27, ENSG00000256987, AKIP1, BPTF, RNA5SP290, AC008608.2, YWHAH, ZBTB25, BICD2, ENSG00000235964, ADH6,
PTGES2, TRGV10, HCRTR1, ALKBH7, LSM14B, RPL7P30, GNB5, SNORD43, MB, PPM1B, PHC2, AC092171.4, CTF1, MRPL15, DCUN1D2, CPEB1, ENSG00000238755, AC020891.1, MAPKAPK5-AS1, ICAM2, CEP70, CFAP157, AL133553.1, ENSG00000276609, ENSG00000228065,
TRMT10C, ABLIM2, NFATC2, CADPS2, EEA1, UTP25, ORC1, AC093702.1, ZNF664, SPRYD3, TEFM, HOXB2, AC090527.3, ENSG00000174680, EPHB4, ZNF32, ITIH3, CLEC12A, ENSG00000180385, EFEMP1, ENSG00000279030, ENSG00000280394, TRAFD1, UFC1, ANXA2R-AS1,
PPP3CB-AS1, CFAP90, ZNF821, SWAP70, PDCD2L, IL17RE, ENSG00000270558, RBM18, ENSG00000254618, LOC105375903, SRRM5, TNFAIP3, PTPN6, NDRG2, IDH3B, SERBP1, GTF2IRD1P1, DARS1-AS1, HAS2, RSRP1, ENSG00000234062, ENSG00000204055, ENSG00000271544, DNAJC13, ANO7,
MCM10, PTPRB, OXA1L, TSLP, AL138760.1, SENCR, SNORA71D, FBH1, SAFB, SGCB, ENSG00000235945, FXYD6-AS1, HYI-AS1, POM121L2, EEF1G, NSD1, RALGAPA2, ENSG00000228801, NOG, PSMC1, AL023881.1, PRSS51, ANK2, PDE2A-AS1, OR51B5,
RPL14, DOLPP1, CHN1, ENSG00000281523, IRAK2, FKBP5, ENSG00000243674, C9orf85, LINC02733, AC079305.1, MIR629, PLD1, KCTD9, PRKAR2A-AS1, MAFF, MAPK9-DT, CHD7, CEP295, DNAJC27-AS1, AC087612.1, AC104985.2, LPP-AS2, AC239800.2, LINC01271, CHIA,
ALAS2, SNAPC4, OR5S1P, CD82, ENSG00000255992, WDPCP, LINC00229, OPRL1, LINC00680, ENSG00000228041, SLC43A3, RNU11-5P, ITGB3BP, TBCC, USP31, UBE2L6, SNORA3A, PRR30, SNORD96A, EBPL, LINC00327, PTGR1, MIR302C, NIPSNAP3A, LINC01605,
HOXC13, ARF5, HUWE1, AC097639.1, ENSG00000176857, WHRN, SLC2A4RG, ENSG00000237276, PAXIP1-DT, ADAMTS9, ESPNL, MIR100HG, PRIMPOL, GRHL2, SNORD45C, RAB17, LOC101927434, SUOX, KLC1, PRPF39, TRIM6, SNORD35B, CDV3, LINC02909, GPBP1L1,
CEP290, CDK2AP2, NFE2, LINC00173, AC011509.2, ATP6V1H, ENSG00000241656, UCK1, LINC02777, NOC2LP1, MFF-DT, RAC3, H2AX, AP3B1, ALKBH6, ENSG00000279363, CRAMP1, ZMYND12, CT75, GALNT6, ENSG00000249840, PRKAB2, ZNF639, H4C4, PHLPP1,
ENSG00000272657, SRGAP3, SESN3, DIRAS2, RBM12B-DT, LINC02897, RAD9B, MAD1L1, TMEM82, OR2I1, RNF212, GJD2, D2HGDH, DNAJC4, TCF12, SNRPN, AL009181.1, CACTIN, NFKBIZ, HIGD1B, VCF2, OAS1, SPIRE1, RWDD1, MRC2,
HAUS7, METAP2, MELK, MICOS10, GFRA1, PPP5D1P, LINC02212, ENSG00000268133, ABCF1, ENSG00000249898, RPS2P48, CEBPG, MEF2A, CCNG2, YDJC, DCLRE1B, TRAJ28, AC011445.2, DIDO1, RHCG, USP33, TMEM132D, ARRDC2, DET1, ENSG00000213711,
ENSG00000267002, LMNB1-DT, GABPB1, MRPL50, ENSG00000230551, SNORD42B, PRKD1, MOAP1, DMAC2, SERP1, CSNK1G3, MICAL2, ENSG00000259774, ASNS, CDC25C, PMS1, XIAP, MIR125A, MTRES1P1, AC008115.1, TMEM245, CORO1B, MVP, GARIN5A, UBE2E1,
ZNF397, TTLL1, ENSG00000250815, TNNC2, ZXDC, FZD8, PTPRM, NECTIN4, LIN28B-AS1, SHB, KIRREL1, IL2RG, LINC02281, LOC124903037, PPP2R3B, TFB2M, COMMD6, ADGRV1, MED15, NPLOC4, EIF6, A1BG, MIR200CHG, SEMA6C, MCPH1-DT,
EXOC1, FEZF1, KDSR-DT, AC011462.3, IRF2, MINDY1, PRR5L, HAL, MIR4488, OCSTAMP, HMGXB3, FBXO34-AS1, FAM133A, AL138966.2, PAK3, ENSG00000272994, NIPA1, SUZ12, ENSG00000273674, NR2F6, ENSG00000269749, ZNF14, ENSG00000224459, HAUS2, APOBEC3H,
ENSG00000224795, SORBS2, AC099518.2, N4BP2, RNF175, RAB13, CAMKMT, AC013731.1, RUNDC3A, CRYGS, RNA5SP146, ENSG00000279691, TTTY20, LINC00886, ITGB2, LOC107984851, ACVRL1, LINC00457, IGKV1D-37, TRAPPC6B, CBLIF, NTNG1, DAPK2, FAM86DP, STK17B,
STK11IP, UBE4A, RNA5SP481, ACAD8, SULF2, EXD1, C11orf68, SNORA13, PKP1, ENSG00000259635, R3HDML-AS1, GON4L, ADORA2A, CORO7-PAM16, MCFD2, AL390294.1, FAM184A, CAPZA2, FAM24B, ENSG00000245112, INPP5B, GDF6, WDR4P1, MTDH, LOC105378482,
GFM1, CERS2, UBE2D4, MIR152, BMP8A, ENSG00000278962, FDXR, UBAP1, AC092468.1, LOC124907725, ENSG00000280050, MIB2, IFIT2, TMEM184B, RTCB, AC124069.1, IFIT5, SLC15A2, SLC1A5, AC013468.1, IRX5, GBX2-AS1, TRIP13, GMNN, ENSG00000277583,
CCL26, ENSG00000245904, TLL2, HELZ, OSBPL3, USP32, SNORD38B, ENSG00000267084, CLIC6, ENSG00000257718, AL157762.1, RPL22P16, AC023194.3, FABP6, AC023302.1, ENSG00000254348, CMPK1, ACTN2, TSNAX-DISC1, ENSG00000176912, OCRL, ENSG00000225755, LTB, C4orf36, TRMT1L,
ENSG00000227702, SREBF1, TMEM51, HADHB, GMDS, CAMSAP3, ENSG00000267519, ENSG00000269968, MAPK8IP3, AC016526.4, ENSG00000270332, GSDMB, ENSG00000260803, ENSG00000250644, ARHGEF17-AS1, BRINP3, SCIN, AF131215.5, TMEM18, CATSPER1, DNAJC18, SPTBN1, CENPC, RAI2, AC124784.1,
ENSG00000260443, ENSG00000237980, ENSG00000248926, SDC2, MYH10, ENSG00000279964, MAPKAPK5, FAM221A, ARPC3, FEM1B, RB1, TAPT1-AS1, RNU6ATAC, ENSG00000225639, CHRD, FNBP1, TENT5A, NUDT16, PRODHLP, CHKB-CPT1B, ENSG00000232241, RMND5B, TRPM4, HOPX, SERPINE2,
XXYLT1-AS2, ZNF623, JUP, AC020978.1, KCNH4, ENSG00000274500, RNU4-25P, CFAP61, S100A1, DCPH1, SUGP2, BEND6, POPDC1-AS1, C1orf115, PRMT5, RAB3GAP1, FAM47E, MIR412, ELMO2P1, IMPDH1, LINC01962, B4GALNT1, USP6NL-AS1, LYN, ARHGEF18,
C3orf62, ZNF593OS, AC002456.1, AP1G2, PDHA1, EMC10, LINC01432, AP3S1, AP001172.2, ETNPPL, SNORD70, ENSG00000279513, CD99, TEX52, ENSG00000197182, AC005625.1, GCOM1, EPRS1, TRBJ2-4, TEKT1, TMEM158, MUTYH, MIR137HG, MZT2A, HSPA2-AS1,
ENSG00000225979, FLAD1, HLA-DPA1, PTCD1, RNU6-993P, PIK3IP1, RNU6-1045P, EIF4B, RUNX2, AL583722.2, ENSG00000204031, RNU6-317P, TMEM70, RUFY3, PALM3, CMC1, LINC00911, ZNF740, AC018761.2, H4C16, MIR6745, PIERCE1, HMBOX1, GCLM, ZNF624,
INPP5E, ACSL5, ENSG00000230849, APOA2, CSPG4, DOK6, PNKD, E2F6, LINC01797, RNF227, TTC39B, LOC101929538, PAN3, DNAH3, ENSG00000257146, KLHL26, ENSG00000279029, AC008443.4, ENSG00000225510, LOC729732, INTS8, ERCC6L, NDUFV1-DT, AC004706.1, ENSG00000250622,
MIR99AHG, HAS3, MOB3B, UMPS, SEC61G-DT, C1orf141, SMIM7, ENSG00000280530, FAHD2A, MZB1, RRAS, ANP32AP1, SH3RF2, NR4A2, OR2W1-AS1, MAB21L4, CPLX2, MFN2, SCARB2, STK32C, DUSP7, ZNRF1, TUSC1, UCP2, DACH1,
GEN1, BTNL12P, CCDC138, PSAP, ENSG00000231160, ENSG00000228098, LOC107986178, AC024267.6, SLC6A8, SLC9A8, SAMM50P1, LOC124906346, AL096828.3, ENSG00000233825, ANKRD54, ENSG00000230185, TTC39CP1, B3GALT6, SART3, PLEC, ADPRH, CAPN1, FLNC-AS1, IFI16, TSR1,
MRPS6, ENSG00000251273, INO80B-WBP1, PCNT, AC023509.3, IL32, ZBTB34, NEK2, MIR4679-1, MEF2C-AS2, MRPL16, TUBB2A, SUN1, SEC23IP, AC007036.3, KLHDC8A, MRPL51, RNVU1-19, TMEM11-DT, FHOD3, MCM3AP, SPC25, ENSG00000225264, CALHM6, ADPGK,
RNU6-927P, EMC2, PDZD2, AC022929.2, GFAP, ENSG00000225965, CGNL1, KGD4, ENSG00000230641, EFS, PLIN2, AL132657.1, CCDC122, ZNF783, CARD9, HDHD5-AS1, AC009965.1, RPS20P15, BCL2L11, MALT1, IER2, STX7, METTL3, BABAM1, TPRG1L,
PPIP5K2, RAP2A, AC010632.2, ENSG00000277142, TOP6BL, ICAM4-AS1, NDUFAF3, OS9, PTP4A2, DMD, STARD13-AS, UQCRB, LINC02069, GPR89P, CALML4, ENSG00000230852, SNORD12C, KMT2E, EXOSC1, PPAN, ENSG00000255093, RNASEK, POP5, ADAMTS7P4, UBA6-DT,
GABPA, R3HDM4, RRN3, RASGRF1, NMB, LINC-PINT, SMIM14, ARHGAP9, SLC7A5-AS1, LCA5, STIL, TST, CARM1, TRIM24, ENSG00000267140, GJC1, MIPEP, DCK, TMPPE, ENSG00000283627, TMEM182, RBFOX2, ENSG00000258101, LOC102723944, COL9A2,
ATOSA, MYO5B, CTCF, SKAP2, NALF1, ANKRD11-DT, FUCA1, AACS, ZNF43, TMEM102, RAB11FIP4, GLG1, GANAB, ANK3, AC023202.1, TOP2A, AC211476.2, PATZ1, WDR6, CABIN1, CREBBP, ENSG00000267282, KLRG1, TLE5, TCHHL1,
CYTH2, SYS1-DBNDD2, MOSPD3, ENSG00000246627, RNU6-237P, ECHDC2, RCSD1, ATP6V1G2, AKAP10, CYB561D1, PSMC1P12, GNAQ, ULBP3, ENSG00000255872, SELENOF, SLC37A4, ERLEC1, SRRT, VIP, ENSG00000227110, AJUBA, SARS1, RNF126, STT3B, HIPK3,
AC010973.1, MPHOSPH10, AL353708.3, EPHX2, ZNF25-DT, POLR2F-AS1, AL391834.2, AFF1, ITPRID2, ENSG00000224570, SLC44A1, LINC02013, AC008734.2, EMG1-1, AC103952.1, SLAMF7, KDM6A, RNU6-702P, RNU6-242P, ENSG00000226056, PLAU, ENSG00000224078, RAI14, B4GALT4, DUS3L,
CEP19, FAM111B, LINC02912, STXBP2, TSPYL2, L1CAM-AS1, EGLN1, ARMC5, ENSG00000261002, ENSG00000260905, PER2, ENSG00000270982, PIAS1, AL162274.1, PIK3CA, NUPR1, WDR90, OR5AC2, ENSG00000249209, SEPTIN7-DT, ENSG00000239941, DIABLO, COX5B, MRGBP, FGFR3P6,
NFIL3, ENSG00000279140, TAGLN, LOH12CR2, RTN4RL1, NEIL2, CCDC32, LUZP1, YOD1, LOC124906551, CPED1, BRICD5, STRAP, PCSK6, ENSG00000274915, PEDS1, HACD3, KITLG, BAIAP2L1, ABCG1, MUL1, TMEM183A, RDUR, SMPD3, TTC12,
SDHD, CAPS2, TMEM215, AC092295.1, LIPA, ASAP1, ING3, NAPB, ENSG00000270604, ERMP1, PTGIR, ENSG00000280067, S100A11, FGD4, CDK18, NREP, PKP3, FAM120B, LINC02846, EML5, RBBP6, LCP1, RNF180, RNU7-157P, HK1,
KCNJ10, NUCB1-AS1, SLC16A7, ALKBH2, IGHMBP2, ENSG00000272146, GTF2IP5, KDM5D, SASS6, PWWP2A, AL445237.1, KCTD2, RAB5IF, GLIPR1, ENSG00000280104, RPE, LINC00921, NR3C2, SLC38A7, LINC01431, TUBBP11, ILRUN-AS1, SRRM2, VPS13B-DT, ROBO1,
NDUFS5, NDST1, ENSG00000241907, TRAV13-2, OLFML3, CLIC1, ENSG00000253438, MIR618, YAE1, SNORD27, CSRP1-AS1, CTXN1, ARFGAP3, HACE1, NUDT6, SIPA1L1, TSPAN3, SNORD34, ZNF133, PNLIPRP2, PLTP, SDF2, CDC50A, H2BC20P, ENSG00000240666,
RASL10A, ZNF621, CCN1, LOC101928565, PARS2, MIR4650-1, GRPEL2, ENSG00000230695, FHAD1, ETAA1, ENSG00000267325, NHERF1, AC096736.1, ZNF10, SKOR2, SP100, CCDC47, HMGCR, KCNC4, INSIG1-DT, PSMD3, ENSG00000251298, WRAP53, LOC100288637, AL109811.4,
ENSG00000261595, EIF2S2, CA14, SLC29A3, IFT52, EID2B, YWHAG, MAML2, DRC4, ENSG00000279005, MIR563, HSPD1P12, LINC02582, ENSG00000279504, ZNF200, ARL14EPP1, HDDC3, ENSG00000259354, MAFG-AS1, AL358613.2, EFNB2, TSSC4, AC114803.1, FOXA3, SECISBP2L,
PLEK, QRICH1, NUDC, MRPS14, GOLGA7, UBXN6, TMEM43, SPG11, SIM2, DNAJC21, ATP8B5P, COA5, MIR3667, EGFL8, CDH9, LOC102723305, AC011491.3, CERS5, HMGB3P22, DNM1L, AC092802.2, ENSG00000248121, CLUHP3, ENSG00000273269, AC022087.1,
ZNF331, NKAIN1, HDHD3, PIGT, OFD1P17, RILPL2, SENP1, SS18L1, SNCA-AS1, DCAF6, LCMT1-AS1, LINC01767, ERICH6, DMAP1, SLC25A12, TRAJ54, SLC66A2, PINLYP, NR5A2, ENSG00000212127, WIPI1, ADPGK-AS1, NREPP1, SALL2, FOXD3,
RPS21P7, ENSG00000253456, RPL23P6, ERO1A, RNU6-1306P, PURPL, AP000769.2, INTS14, C1orf116, KLHDC2, RNA5SP505, ZBTB8A, MEPCE, LOC105370103, TCTN2, GALNT7-DT, AGBL4, AL139424.1, CDH26, DSCR9, ALOX12, RAET1E-AS1, AL445645.1, VPS45, ACTN4,
RN7SL653P, RNY1, ADAMTS18, MARCHF9, DYRK4, ZNF559, SNX24, ACADS, MIR17HG, AC013394.1, GPSM3, ABI1, ACOT1, TRHR, APC, ENSG00000262583, COXFA4, AC135782.3, CXCR4, C1orf54, ENSG00000111850, MAGI2-AS3, HSPB7, RAB11FIP1, AC093503.1,
AP4S1, ENSG00000232065, AJ003147.2, GALM, Z94721.1, ENSG00000230952, EEIG1, PDLIM5, NQO2-AS1, NDUFC2-KCTD14, CNNM1, MIR4435-2, AC091564.2, PCMTD1, AC015813.4, LINC02722, PGGT1B, IFITM10, ABCC5, ENSG00000215447, SYT7, EWSR1, ANKUB1, RPS27, DGAT1,
GIMAP5, MIR155HG, THEM6, RN7SL499P, GALT, RPL36A-HNRNPH2, LOC101928965, ARSA, PAWRP1, FBXO9, THRAP3, AKAP12, UNC93B1, AL031587.2, IGDCC3, HDAC9, SNHG29, THAP2, MAP7, H2AC13, PEX16, INTS6, SEL1L3, AP001062.2, MLLT1,
SFXN5, AL133396.2, ATP11B, CNTD1, CATIP-AS1, PIGB, SNHG20, AP1S2, LOC105376588, H2BC27P, TEX2, FADS2, CD46, ACTN1-DT, TMEM181, JADE3, TIPE2, KDM7A-DT, ENSG00000224222, LINC01877, VDR, TMEM169, LOC105376429, SKOR1-AS1, RNU6-277P,
ZNF581, CYP3A5, FASTKD4, FAM131C, ENSG00000257345, RNFT1, AL645608.1, MIR574, AXIN1, ENSG00000238224, LOC107985020, ZP3P1, ZP3, MMP24OS, ADAM19, ENSG00000275688, BICDL1, INO80E, NAP1L1, ENSG00000224886, SNHG16, AL162231.2, SNED1, C2orf76, DHX9,
TOMM40, KHDC1-AS1, BBLN, PEX2, TET1, SLC30A5, ENSG00000225938, AC005786.2, VGF, ACKR2, BHLHE40, GOSR2, ENSG00000242598, IL6, CEP72, ENSG00000260924, NOTCH4, RHOG, ARHGAP1, RAB3C, GPM6A, AC009163.6, ZNF321P, WBP11, ENSG00000254780,
SRP14-DT, A2M, AC025162.2, TMA7, TMEM42, ENSG00000277986, AL512604.3, ANKRD44, EIF4A3, GCN1, ZKSCAN3, PINK1, LINC02076, QTRT1, CCNC, BANF1, ENSG00000278667, RNF139-DT, ATP2B1-AS1, LOC101929494, EXOC2, TWF1, NKIRAS2, NUDT8, IQSEC2,
RAB29, ENSG00000269921, ENSG00000203441, ENSG00000235513, CEACAM16-AS1, HSPB8, TRIM14, AC106739.1, KIF11, PNPO, P2RY14, MIR4252, FRRS1, TRIM23, MRPL36, ENSG00000227799, PCBP4, RPS27AP16, CD276, RPSAP1, FBXW4, SP110, MIR150, UIMC1, SLC12A2
